malignant giant cell tumor
Homo sapiens, Harmonizome dataset DISEASES Text-mining Gene-Disease Association Evidence Scores

Set type: disease
Association: gene-disease associations from automated text-mining of biomedical literature
Measurement: association by text-mining

Genes (18):
AURKB GFAP BUB3 TP53 MDM2 SYP BUB1B S100P PTEN CD34 CDKN2A NF1 ACP3 NT5E MKI67 EGFR PCNA IDH1
